Prox2 (prospero homeobox 2)
Mus musculus, DoRothEA, low-confidence levels D and E

Confidence scale: A (highest, curated) to E (lowest, predicted from motifs or co-expression)

Confidence E, positive mode of regulation (109):
- Zkscan1 (zinc finger with KRAB and SCAN domains 1)
- Zfp11 (zinc finger protein 11)
- Atxn3 (ataxin 3)
- Zfp420 (zinc finger protein 420)
- Ubn2 (ubinuclein 2)
- Dip2a (disco interacting protein 2 homolog A)
- Tia1 (cytotoxic granule-associated RNA binding protein 1)
- Dido1 (death inducer-obliterator 1)
- Cfap44 (cilia and flagella associated protein 44)
- Zbtb1 (zinc finger and BTB domain containing 1)
- Ccna2 (cyclin A2)
- Ints3 (integrator complex subunit 3)
- Mms19 (MMS19 cytosolic iron-sulfur assembly component)
- Abcc10 (ATP-binding cassette, sub-family C member 10)
- Rnpc3 (RNA-binding region (RNP1, RRM) containing 3)
- Acin1 (apoptotic chromatin condensation inducer 1)
- Ganc (glucosidase, alpha; neutral C)
- Cdk13 (cyclin dependent kinase 13)
- Otud3 (OTU domain containing 3)
- Slc13a4 (solute carrier family 13 (sodium/sulfate symporters), member 4)
- Plcg1 (phospholipase C, gamma 1)
- Trim41 (tripartite motif-containing 41)
- Epg5 (ectopic P-granules 5 autophagy tethering factor)
- Rpain (RPA interacting protein)
- Stk36 (serine/threonine kinase 36)
- Atm (ataxia telangiectasia mutated)
- Zfp605 (zinc finger protein 605)
- Tas2r108 (taste receptor, type 2, member 108)
- Xpnpep3 (X-prolyl aminopeptidase 3, mitochondrial)
- Dmtf1 (cyclin D binding myb like transcription factor 1)
- Nsd3 (nuclear receptor binding SET domain protein 3)
- Cep250 (centrosomal protein 250)
- Nfrkb (nuclear factor related to kappa B binding protein)
- Syt2 (synaptotagmin II)
- Nek9 (NIMA (never in mitosis gene a)-related expressed kinase 9)
- Zc3h11a (zinc finger CCCH type containing 11A)
- Zbtb37 (zinc finger and BTB domain containing 37)
- Polh (polymerase (DNA directed), eta (RAD 30 related))
- Capn3 (calpain 3)
- Hsd17b1 (hydroxysteroid (17-beta) dehydrogenase 1)
- L3mbtl1 (L3MBTL1 histone methyl-lysine binding protein)
- Wdr73 (WD repeat domain 73)
- Baz2b (bromodomain adjacent to zinc finger domain, 2B)
- Tbck (TBC1 domain containing kinase)
- Tbc1d20 (TBC1 domain family, member 20)
- Dcaf17 (DDB1 and CUL4 associated factor 17)
- Sec31b (SEC31 homolog B, COPII coat complex component)
- Scai (suppressor of cancer cell invasion)
- Arl10 (ADP-ribosylation factor-like 10)
- Setdb1 (SET domain, bifurcated 1)
- Ago3 (argonaute RISC catalytic subunit 3)
- Tceanc2 (transcription elongation factor A (SII) N-terminal and central domain containing 2)
- Zfp974 (zinc finger protein 974)
- Ddx17 (DEAD box helicase 17)
- Qrich2 (glutamine rich 2)
- Zfp78 (zinc finger protein 78)
- Hypk (huntingtin interacting protein K)
- Vcf2 (VCP nuclear cofactor family member 2)
- Tnrc6b (trinucleotide repeat containing 6b)
- Rpap2 (RNA polymerase II associated protein 2)
- Trmt10b (tRNA methyltransferase 10B)
- Slc60a2b (solute carrier family 60 member 2B)
- Dmtf1l (cyclin D binding myb like transcription factor 1 like)
- Zfp182 (zinc finger protein 182)
- Med12 (mediator complex subunit 12)
- Zfp14 (zinc finger protein 14)
- Pogz (pogo transposable element with ZNF domain)
- Cops7b (COP9 signalosome subunit 7B)
- Ehmt2 (euchromatic histone lysine N-methyltransferase 2)
- Rgs17 (regulator of G-protein signaling 17)
- Pla2g4b (phospholipase A2, group IVB (cytosolic))
- Ncbp3 (nuclear cap binding subunit 3)
- 0610030E20Rik (RIKEN cDNA 0610030E20 gene)
- Msantd2 (Myb/SANT-like DNA-binding domain containing 2)
- Ttll3 (tubulin tyrosine ligase-like family, member 3)
- Stat2 (signal transducer and activator of transcription 2)
- N4bp2l2 (NEDD4 binding protein 2-like 2)
- Rabl2 (RAB, member RAS oncogene family-like 2)
- Polg2 (polymerase (DNA directed), gamma 2, accessory subunit)
- Slc60a2c (solute carrier family 60 member 2C)
- Pnisr (PNN interacting serine/arginine-rich)
- Trim52 (tripartite motif-containing 52)
- Stag3 (STAG3 cohesin complex component)
- Dnajc9 (DnaJ heat shock protein family (Hsp40) member C9)
- Usp21 (ubiquitin specific peptidase 21)
- Dffb (DNA fragmentation factor, beta subunit)
- Ptgr3 (prostaglandin reductase 3)
- Ubap1l (ubiquitin-associated protein 1-like)
- Wdr59 (WD repeat domain 59)
- Cdan1 (codanin 1)
- Ttc17 (tetratricopeptide repeat domain 17)
- Prss37 (serine protease 37)
- Med23 (mediator complex subunit 23)
- S100pbp (S100P binding protein)
- Lhx4 (LIM homeobox protein 4)
- Poln (DNA polymerase N)
- Slc60a2a (solute carrier family 60 member 2A)
- Slc35e2 (solute carrier family 35, member E2)
- Cep43 (centrosomal protein 43)
- Nhlrc2 (NHL repeat containing 2)
- Zc3hav1l (zinc finger CCCH-type, antiviral 1-like)
- 3110040N11Rik (RIKEN cDNA 3110040N11 gene)
- Mettl3 (methyltransferase 3, N6-adenosine-methyltransferase complex catalytic subunit)
- Smarcc2 (SWI/SNF related BAF chromatin remodeling complex subunit C2)
- Snrnp48 (small nuclear ribonucleoprotein 48 (U11/U12))
- Mss51 (MSS51 mitochondrial translational activator)
- Zfp518a (zinc finger protein 518A)
- Fan1 (FANCD2/FANCI-associated nuclease 1)
- Xaf1 (XIAP associated factor 1)
